L-valine transmembrane transport (GO:1903785)
Homo sapiens, miEAA, GO Annotations indirect mature

microRNAs (18):
hsa-miR-1226-3p, hsa-miR-1238-3p, hsa-miR-1304-3p, hsa-miR-204-5p, hsa-miR-211-5p, hsa-miR-27b-3p, hsa-miR-4676-5p, hsa-miR-4755-5p, hsa-miR-484, hsa-miR-5006-3p, hsa-miR-521, hsa-miR-575, hsa-miR-623, hsa-miR-670-3p, hsa-miR-6780a-3p, hsa-miR-6832-3p, hsa-miR-6881-3p, hsa-miR-7111-3p
